UDP-xylose transmembrane transport
Gallus gallus, Gene Ontology annotations

The directed movement of UDP-xylose into, out of or within a cell, or between cells, by means of some agent such as a transporter or pore. UDP-xylose is a substance composed of xylose in glycosidic linkage with uridine diphosphate.

Identifier: GO:0015790
Parent terms: is a pyrimidine nucleotide-sugar transmembrane transport
Aspect: biological process
Evidence codes: IEA electronic annotation

Genes annotated directly (1):
- SLC35B4 (solute carrier family 35 member B4): involved in, IEA
